ABCB6 (Homo sapiens): relations recorded in MSigDB transcription factor motif sets

ABCB6 has its expression controlled by AHR; EGR1; EGR2; EGR3; GATA2; HIF1A; JUN; MAFG; MYC; NF1; NFE2; NFE2L1; NFE2L2; NRF1; SP1.